# ZBTB3 (zinc finger and BTB domain containing 3)

Organism: Homo sapiens
Source: ChIP-Atlas target genes
Method: ChIP-seq peaks within 1 kb of the transcription start site, averaged over public experiments; at most 1,000 genes are listed

Genes ranked by mean peak score (1000):
NPAS4 IQSEC3 XKR7 MTRNR2L2 STK16 GLB1L MTRNR2L8 DENR RAB37 CELSR3 CDK12 HTR5A GLRA1 ASXL1 NOTCH2NLC L1CAM CPLX2 PXK CHGB RANBP3 COMMD1 CCT4 HRK EPHA10 BARHL1
MAPK14 PPP4R3B RIMBP3C RIMBP3B RPS11 RFC1 CWC25 TUBGCP5 LHFPL5 SNAP25 IREB2 H4C12 ABCC6 RTF2 DHDDS MBIP SLC25A11 RNF167 ABT1 ATG5 MMP24 MOV10L1 HPCA SPTY2D1 GDAP1L1
STMN3 IARS1 DAGLB DYNLT2 ERMARD SRRM3 ARF3 SCRT1 RPS7 SKA3 MRPL57 VGF CDK5RAP1 GCFC2 ERCC6L2 UBE2Q1 SLC7A6OS PRMT7 SNF8 NOTCH2 COMT GTF3C2 PCNA NPPB DPY19L4
IPO4 MAPK6 KATNA1 MAPK8IP2 TMEM18 NEURL2 CTSA DTD2 THOC1 SST BHLHE40 NDUFA10 RANBP2 IDH3B CDIP1 PELP1 TINF2 RABGGTA NTSR2 NOL10 MAP2K2 PAK1IP1 C6orf52 ATG16L1 HAAO
PRMT5 SLC25A21 BCL2L2-PABPN1 BCL2L2 PTPRS VPS29 RIMBP3 RAD9B TIGD1 SEZ6 EIF4E2 AP5S1 QRICH1 E2F6 STAT3 IKZF3 SCRT2 WSCD2 MEIS1 WDR74 SLC45A4 OGDHL METTL9 PLEC ZNG1B
PSMD5 NOTCH2NLA SLC12A5 SLC35F5 NSFL1C VTN ANKFY1 USPL1 SPOP HMGB1 SPNS2 UBE2L3 MRPL38 ZNG1A ANKRD36C RBM28 NDUFAB1 MARCHF7 POLR2J3 NFAT5 IQGAP2 ANK1 CASC3 BAIAP2 TMEM181
TEX14 RAD51C HDAC2 TMEM208 NRSN1 NOTCH2NLB FBXL9P KCNK12 RPL27 HES3 PIK3CD LDAH CCDC88A VPS25 NR1D1 GRM1 OXA1L ZNG1E SERPINE1 CHST11 HBQ1 TMEM242 PTPRN CHEK1 EXOSC6
ZC3H18 PSMD3 HEATR5A DDX18 ABCA3 POLE4 PISD MOB4 CCDC92B TSEN54 CASKIN2 ST6GAL1 CSTF1 AURKA TIPIN SCAF11 KIFC1 GREB1 FBXW9 PLEKHM3 TOMM6 MTF2 TTI1 RPRD1B LRRC59
CEP295 PUF60 KCNH6 HACD1 BRMS1 UGGT1 TNFRSF21 CHRNB2 USP37 SLC39A3 LRRC37A3 CNOT9 H4C3 ALDH5A1 GRAMD1A PDE4C POLDIP3 KLHL12 FAM227B DTWD1 TRIM74 KLF11 METTL1 EEF1AKMT3 ZC3H6
UCKL1 MARCHF8 HMGA1 F7 EFCAB13 CACTIN UNC80 SIGIRR PHF1 BMS1 NR2C1 GCDH LRRC57 HAUS2 KIF16B CNPPD1 BANP TMEM230 TACO1 PRAME ANKRD36 GORASP2 DOCK10 TRIAP1 LATS1
FOXJ3 CMTM8 WDR36 TBP PSMB1 WASHC5 PSME3 NSMCE2 EOMES DHX40 ZNF367 STXBP4 COX11 CNNM3 CDC34 ARL6IP1 AHSG TMEM17 SH3RF3 NUP133 CHRM4 PIK3R3 TSPAN10 NPLOC4 XXYLT1
NOC4L DDX51 ASGR2 STX18 KLHL25 CX3CL1 AP3B2 NRL DCAF11 TMEM14B LEMD3 UBR2 POLR3E MRPL21 MFF IGHMBP2 ZNF786 TRMT61B NUBP1 ACBD6 ZFPL1 TMEM237 GTF2H3 EXD1 EIF2B1
CHP1 CDCA5 MTIF2 CDCA7 TTI2 TENT5C RPS3A WDR33 MARCHF4 ERCC5 EAPP DCP1A ACSM5 POLR3D PHF20 NUP153 C2CD2 SRP54 SEZ6L2 H4C11 ASPHD1 TATDN3 NSL1 COPS6 ANAPC11
ALYREF TARS3 SLC25A10 RIOK1 NOP14 GRK4 DDX19B CAGE1 SRSF6 MRPL44 FAHD2A DDX19A AAR2 LCMT2 EFTUD2 CRH CLK1 DNAAF19 MAPDA AARS2 ZNF653 TRAK2 STRADB ELP5 EIF4A3
CTDNEP1 PLXNB1 MYH7B GSS PPIG NABP1 MRPS23 LRRC58 TMEM209 TFIP11 PRRT4 PHF3 SKIC2 NELFE CHGA ZBTB45 SCFD1 RETSAT KDM3A TAF11 SPRYD7 PLOD1 KCNB1 GOPC TMEM186
SEC23A RPL31 PMM2 HECTD1 HDAC4 GPT2 AGMAT VPS36 NDUFAF1 MRPS10 SPRYD4 GRM2 GPR158 DUS2 DDX28 CCDC107 MMP15 WFDC3 MED23 DNTTIP1 ACSL6 KITLG FRMD3 TMA16 UBOX5
FASTKD5 TRIP4 TRAPPC12 NAT10 TIMCC ESYT3 ZNG1C TAOK2 PEX3 DRAP1 C11orf68 ADAT2 TAF5 RRN3 PMVK MRPL16 KAT6A HBA2 ZNF696 ZNF461 PAXBP1 MIA2 MECR IER5L DHRS4L2
RPUSD2 RPS15A SRRD SCGN PPP4R3A HEMK2 LAMTOR5 HPS4 HAGH G6PC3 FAHD1 EXOC2 TUBGCP3 TRAPPC6B TPH2 TANK SLC35E1 PDE1C FAAH DUSP28 DRG2 CLVS1 ANLN ANKMY1 TVP23C
GMCL1 ZZZ3 RAB17 PDGFA LAMP1 DNTTIP2 CCNL1 RPL8 RPL6 PUM2 PTPN11 CPPED1 ARRDC2 SNRPD1 RRP1B RPS3 PSMA6 PRKDC OSTM1 MCM4 HSF2BP FERMT1 UTS2R THUMPD3 RNF130
NCOA3 THUMPD1 PBK NFILZ LARP1 FMNL3 FANCD2 ZBTB9 TAB1 SMG1 SEC62 SCAMP5 RAD50 NEU4 HAL FASTKD1 CETN3 VARS1 SNRPE SLC25A13 RUNX3 GTF2H2C GTF2H2 TMEM101 TCIRG1
RARS1 NUP42 MRPL45 GPCPD1 FAM133B STX16 PRORP PPP2R3C MRPL55 MRPL39 MLLT1 LRP12 IRF9 APOA2 ANAPC10 ABCE1 ZNF343 WTAP TPP2 TMEM106B SOD2 PIGF NID1 NHLRC1 EIF2B3
CRIPT CPVL B3GAT3 ATIC APTX VWC2L TNS1 TMOD2 TMEM179 PTP4A2 PSMF1 PGBD5 LYSMD2 KCTD18 CTNNB1 CPNE4 ZNF2 ZDHHC17 RPL5 PPARGC1A ITPR1 DNAH14 ATP5MC2 TSHZ3 TCFL5
SLCO4A1 NME1-NME2 NME1 GALM EMILIN2 ABCF2 ZNF473 WASHC2C VRK3 SRSF1 SMIM26 SCAND1 RNF141 R3HCC1 PNPT1 PKN2 PDCD7 GTF2H2C_2 EVI5 ELP1 CEP126 ABITRAM ABCF1 SDR39U1 NPDC1
NKD1 NDUFC2-KCTD14 NDUFC2 DTX2 ZNF425 ZNF398 VPS37A RMND5A MRPS17 LRP10 HGC6.3 EDC3 CNOT7 CITED2 ACOX3 WDR35 PTCD1 NAGA KIF15 KIAA1143 CPSF4 TSN SLC2A1 SIRT4 MISP3
GPN1 G2E3 FRG1 CYB5R4 CCDC121 AIP ADPGK ZNF576 ZNF487 PTDSS1 PPP1R3C PIAS4 NAA20 MTERF3 ITPK1 ITGB3BP IRGQ HS3ST2 GDAP1 EFCAB7 COX18 CCNB1 AATF STEAP2 SECISBP2
MFAP3 LMCD1 KLHL27 HEXA HBB FAM114A2 CAMSAP3 ARL5A ALDOA USP40 TEFM TBPL1 NME6 KCTD15 H4C15 H4C14 GINS1 FBXW2 ATXN1L ZNF337 WASHC4 TRIM52 RPS15 PBLD NLRC5
KLHL20 KCTD14 INTS12 HNRNPH3 GXYLT1 GSTCD EBAG9 CDC16 UBB SVOP SLC25A16 RRP1 RBSN POGK NRARP GJA10 GAN FEM1C FCF1 DOCK5 COPS8 AREL1 ACAD9 ZNF133 TM9SF1
SMARCD2 SLC4A11 SGTA SERPINA1 NRDC NOLC1 NOL7 NCBP3 MRPL58 AHCY TVP23B TRIM67 SURF6 SUMF1 RPS28 RHOT2 PSMD8 NDUFA7 MDM4 FBXO48 FANCL DSP CD302 APLF TPRKB
SULT1A4 SULT1A3 STXBP2 SNRPB SF3A2 PRR3 PLEKHJ1 PLAU PCK2 PC KCTD5 HAUS4 GNL1 FBXO17 DPP9 C17orf75 TTC4 FASTKD4 STAT1 NR1H2 NDUFAF2 NUCLEOLIN MYL5 FZD5 FBXW7
ERCC8 EPM2A DHRS4L1 DDX56 ATP5ME ZCCHC3 VAC14 TRMT44 SLC9B1 SLC30A6 RPL12 RMND1 RBM45 LRSAM1 LOC100287896 LIPT2 GOSR1 FUT5 F5 DUS1L CWF19L1 COX16 DCPH1 ZNF165 ZER1
UNC13A TUBD1 TNFAIP3 RPS6KB1 MOB3A KDSR IZUMO4 HSD3B7 GSTO1 FDXR CFAP20 ZNF451 ZGPAT PIP5K1B PIKFYVE NDUFA12 NAE1 MRTFB CBFA2T2 BBS1 ASCL2 ARFRP1 AKAP10 ACVR2B ACTR5
ZNF655 TMEM131L STK25 PLIN3 NPRL2 MTERF1 MRPS5 CYB561D2 CADPS2 ABTB2 VPS16 TUBA1B STEAP1 SF3B5 RIF1 RDH14 PCED1A MIPOL1 MCOLN1 LOC112694756 INO80C GTF2IRD2B EXD2 DUSP4 DNAJC2
CAPNS1 CACUL1 SLC44A1 SECISBP2L PUS1 PRPF6 PET117 KAT14 GNPDA2 FBLN7 DDX39B CCNQ AFTPH ABLIM1 ZCCHC4 SOWAHC SEPTIN10 PRKCQ POLR2C PAIP2 NOP9 NDRG1 NANP MTHFD2 HSPA9
DHX8 DHRS1 CNTLN CC2D1B ASNSD1 ASDURF ANKRD36B XRN2 TJAP1 PALB2 NUF2 LSM5 JPT1 GTF3C3 DCTN5 DCP1B CDC27 VMP1 TPD52L2 TBC1D19 SUCLG2 RINT1 RBMS1 RALGAPA1 PTRH2
NCBP2AS2 NCBP2 HBS1L ERLEC1 D2HGDH ASB3 TMEM14A TIMM22 SPATA13 SLBP SERPINB9 RRP15 PDAP1 OPA1 MNAT1 JAK1 GINS3 FUS CTXN1 CREG1 CRB1 CMTR2 CMTR1 CCDC83 BUD31
WDFY1 USP36 TRIM50 TEX2 REXO5 PLD6 NUS1 NHEJ1 MOGAT1 HSPE1-MOB4 HSPE1 HSPD1 ERI2 CPQ U2SURP TTPAL TOMM34 STRN SLC35A3 SELENOT SEC14L4 NLRC4 H3C2 ERLIN1 CYBC1
ATOH8 ATAD2B ABHD17C THYN1 SUN2 SCFD2 RPLP1 RBL1 PRPSAP1 POLR1B POLE2 PMS2 MRPL52 EIF3CL EIF3C CENPBD1P CDADC1 BLCAP ATP5MC3 AIMP2 ACAD8 WDR11 TRA2B TOPORS TM9SF4
THOC5 STARD5 SNX17 TZMP1 PCID2 MSH6 LTV1 KLHDC4 GOT2 FARSA EIF2B4 CUL4A ALKBH2 VPS72 THNSL1 SUPT3H SLTM RNF149 RASA3 PIGU PCDH9 NMT1 NDUFAF5 MXD1 LONP1
FAM53C ESF1 DUS4L-BCAP29 DUS4L DCAKD CYCS COPS7A COG5 CDC25C CATSPERD C14orf119 ATAD3A ACIN1 ZMPSTE24 TMEM222 TCAIM SUGCT SMO SLC36A4 RUNDC3A PGBD4 NOCT MPLKIP MAT2A LYRM2
ID1 FLNB EMC7 DIABLO DDX47 ZNF627 ZNF189 ZFR TMEM169 TM2D1 SSNA1 RPL28 POLG2 PECR PCBD2 MRPL50 KEAP1 DRAM1 CLU CCDC86 ATP5F1B ANAPC2 UNC50 RWDD1 RAD54L2
